Nppc
Mus musculus, miEAA, miRTarBase mature

microRNAs (4):
- mmu-miR-135a-5p
- mmu-miR-135b-5p
- mmu-miR-335-3p
- mmu-miR-543-3p
